Organism: Mus musculus
Source: miEAA, miRWalk GO mature

microRNAs (19):
mmu-miR-758-3p, mmu-miR-122-5p, mmu-miR-503-5p, mmu-miR-150-5p, mmu-miR-206-3p, mmu-miR-93-5p, mmu-miR-449a-5p, mmu-miR-362-5p, mmu-miR-297a-5p, mmu-miR-17-5p, mmu-miR-7b-5p, mmu-miR-340-5p, mmu-miR-195a-5p, mmu-miR-181a-5p, mmu-miR-15a-5p, mmu-miR-16-5p, mmu-miR-20b-5p, mmu-miR-124-3p, mmu-let-7b-5p

microRNA set: GO0060749 mammary gland alveolus development
